Organism: Homo sapiens
Source: Probes & Drugs

Targets (28):
- TP53 (tumor protein p53): biochemical pActivity 5.3
- HTT (huntingtin): biochemical pActivity 5.3
- SLC6A2 (solute carrier family 6 member 2): biochemical pActivity 5.29
- KMT2A (lysine methyltransferase 2A): biochemical pActivity 4.55
- MAPT (microtubule associated protein tau): biochemical pActivity 4.7
- MMP13 (matrix metallopeptidase 13): biochemical pActivity 4.71
- RORC (RAR related orphan receptor C): biochemical pActivity 6.82
- ALOX5 (arachidonate 5-lipoxygenase): biochemical pActivity 5.44
- KDM4E (lysine demethylase 4E): biochemical pActivity 4.65
- BLANDM-1: biochemical pActivity 5.54
- ALOX15B (arachidonate 15-lipoxygenase type B): biochemical pActivity 4.55
- HTR1A (5-hydroxytryptamine receptor 1A): biochemical pActivity 4.76
- REP: biochemical pActivity 5.24
- BOTA: biochemical pActivity 4.94
- LMNA (lamin A/C): biochemical pActivity 5.3
- HSP90AA1 (heat shock protein 90 alpha family class A member 1): biochemical pActivity 5.98
- MEN1 (menin 1): biochemical pActivity 4.55
- FBXO3 (F-box protein 3): biochemical pActivity 5.1
- MMP14 (matrix metallopeptidase 14): biochemical pActivity 5.11
- TGR: biochemical pActivity 4.8
- MMP9 (matrix metallopeptidase 9): biochemical pActivity 4.8
- OPRK1 (opioid receptor kappa 1): inhibitor; biochemical pActivity 5.34
- ALOX12 (arachidonate 12-lipoxygenase, 12S type): biochemical pActivity 5.86
- ALOX15 (arachidonate 15-lipoxygenase): biochemical pActivity 5.62
- PF3D7_1443900: biochemical pActivity 6.29
- SKA: biochemical pActivity 6.83
- NR1I2 (nuclear receptor subfamily 1 group I member 2): cellular pActivity 4.4
- CYP3A4 (cytochrome P450 family 3 subfamily A member 4): biochemical pActivity 4.8

Compound: CHLOROXINE
